Disease: developmental and epileptic encephalopathy 5
Species: Drosophila melanogaster
Database: Alliance of Genome Resources disease annotations
Description: A developmental and epileptic encephalopathy characterized by global developmental delay and onset in the first months of life of tonic seizures or infantile spasms that has material basis in heterozygous mutation in the SPTAN1 gene on chromosome 9q34.
Identifier: DOID:0080438
Synonyms: DEE5; early infantile epileptic encephalopathy 5; EIEE5
Parent terms: is a early infantile epileptic encephalopathy; is a autosomal dominant disease; is a developmental and epileptic encephalopathy
Evidence codes: IEA electronic annotation

Associated genes (1):
- alpha-Spec (alpha Spectrin): implicated via orthology, IEA based on SPTAN1 (Hsa)
